Organism: Mus musculus
Source: miEAA, NPInter mature

microRNAs (18):
mmu-miR-105, mmu-miR-130a-3p, mmu-miR-130b-3p, mmu-miR-130c, mmu-miR-139-3p, mmu-miR-144-3p, mmu-miR-196a-5p, mmu-miR-201-5p, mmu-miR-218-2-3p, mmu-miR-223-3p, mmu-miR-291b-3p, mmu-miR-301a-3p, mmu-miR-301b-3p, mmu-miR-431-3p, mmu-miR-6341, mmu-miR-6389, mmu-miR-669f-3p, mmu-miR-721

microRNA set: Atrn
